Organism: Homo sapiens
Source: Human Phenotype Ontology gene annotations

Genes with this phenotype in their diseases (3):
- RAB3A (RAB3A, member RAS oncogene family): Spinocerebellar ataxia 52 (OMIM:621535, 2/2)
- EPG5 (ectopic P-granules 5 autophagy tethering factor): neurodevelopmental disorder with parkinsonism or other movement abnormalities (OMIM:621506, 3/7)
- RAB32 (RAB32, member RAS oncogene family): Parkinson disease 26, autosomal dominant, susceptibility to (OMIM:620923, 1/2)

Phenotype: REM sleep behavior disorder
REM Sleep Behavior Disorder (RBD) is a chronic sleep condition characterized by dream enactment and loss of REM atonia.
Identifier: HP:5200291
Synonyms: Rapid eye movement sleep behavior disorder; Rapid eye movement sleep behaviour disorder; RBD; REM sleep behaviour disorder; Sleep enactment
Parent terms: is a REM parasomnia; is a Abnormal movement during sleep
